Gene list: interphalangeal joint contracture of finger
Species: Homo sapiens
Database: Harmonizome dataset HPO Gene-Disease Associations
Description: Chronic loss of joint motion in an interphalangeal joint of a finger due to structural changes in non-bony tissue. (Human Phenotype Ontology, HP_0001220)
Link: http://compbio.charite.de/hpoweb/showterm?id=HP:0001220
Set type: phenotype
Association: gene-phenotype associations by mapping disease genes to disease phenotypes
Measurement: association by data aggregation

Genes (123):
TGFBR2, SLC35A3, SH3PXD2B, ACTG2, ZDHHC9, PIEZO2, ZMPSTE24, PSMB8, CHRND, PORCN, GJA1, LMNA, UPF3B, FAT4, TGFBR1, CTDP1, KCNAB2, BCR, LIFR, MAPK1, ADAMTSL2, CRKL, RAPSN, WNT5A, BPNT2,
TRPV4, PRDM16, CHST3, TRPS1, CHRNA1, SETBP1, SMOC1, COL6A1, TNNI2, CLCF1, LMBR1, FGFR3, ECE1, HOXD13, MAFB, GPC3, COL11A2, TNNT3, EZH2, ERCC1, CDC6, NLRP3, IGHMBP2, GPC4, EFNB1,
SKI, TPM2, COL12A1, CHRNG, CCN6, PAX3, ASXL1, NOD2, TBX3, MESP2, CCBE1, ERCC6, SLC26A2, ITGB4, KAT6B, COL11A1, ERCC2, GABRD, ORC1, DOK7, TUBB3, HES7, L1CAM, SCARF2, COL6A3,
COL17A1, DHODH, CRLF1, LAMA3, EMG1, UBA1, MEGF10, SLC39A13, XYLT1, ORC4, RUNX2, SRCAP, ERCC5, FGFR2, CANT1, TCTN3, NSD1, NOG, MBTPS2, ANTXR2, ORC6, FBN2, MYH3, OCRL, MMP2,
LAMB3, NAA10, KDM5C, IKBKG, COL6A2, PRG4, MYBPC1, FERMT1, FGD1, SLC16A2, CDT1, LAMC2, FBN1, BCOR, MED12, FLNA, GDF5, LFNG, DLL3, ROR2, TMEM70, SHH, ARID1B
